GO term: protein autoprocessing
Species: Canis lupus familiaris
Database: Gene Ontology annotations
Description: Processing which a protein carries out itself. This involves actions such as the autolytic removal of residues to generate the mature form of the protein.
Identifier: GO:0016540
Parent terms: is a protein processing
Aspect: biological process
Evidence codes: IBA biological aspect of ancestor; IEA electronic annotation; ISS sequence or structural similarity

Genes annotated directly (3):
- CASP4 (caspase 4, apoptosis-related cysteine peptidase): involved in, ISS
- CTSV (cathepsin V): involved in, ISS
- MYRFL (myelin regulatory factor like): involved in, IEA; IBA

Genes annotated directly: involved in, IEA (10):
AFG3L2, DHH, F12, FAM111A, IHH, MYRF, PISD, SHH, SPRTN, TMPRSS2
